CDK11B (cyclin dependent kinase 11B)
Homo sapiens, KEA3, Cheng.PPI library

Content: binding partners compiled by Cheng and colleagues

Interacting proteins (21):
- MSN (moesin)
- YWHAB (tyrosine 3-monooxygenase/tryptophan 5-monooxygenase activation protein beta)
- CASP8 (caspase 8)
- CASP3 (caspase 3)
- RPS27A (ribosomal protein S27a)
- TPPP (tubulin polymerization promoting protein)
- CDK7 (cyclin dependent kinase 7)
- YWHAE (tyrosine 3-monooxygenase/tryptophan 5-monooxygenase activation protein epsilon)
- CASP1 (caspase 1)
- PAK1 (p21 (RAC1) activated kinase 1)
- EIF3F (eukaryotic translation initiation factor 3 subunit F)
- TCEA2 (transcription elongation factor A2)
- TH (tyrosine hydroxylase)
- YWHAQ (tyrosine 3-monooxygenase/tryptophan 5-monooxygenase activation protein theta)
- URM1 (ubiquitin related modifier 1)
- YWHAG (tyrosine 3-monooxygenase/tryptophan 5-monooxygenase activation protein gamma)
- RNPS1 (RNA binding protein with serine rich domain 1)
- AP2M1 (adaptor related protein complex 2 subunit mu 1)
- CCND3 (cyclin D3)
- KAT7 (lysine acetyltransferase 7)
- CCNL2 (cyclin L2)
